Gene group: Leukotriene receptors
Species: Homo sapiens
Database: HGNC gene groups
Identifier: HGNC group 204
Parent terms: subgroup of Lipid like receptors

Members (6):
- CYSLTR1 (cysteinyl leukotriene receptor 1)
- CYSLTR2 (cysteinyl leukotriene receptor 2)
- FPR2 (formyl peptide receptor 2)
- LTB4R (leukotriene B4 receptor)
- LTB4R2 (leukotriene B4 receptor 2)
- OXER1 (oxoeicosanoid receptor 1)
